Organism: Mus musculus
Source: Enrichr library Allen Brain Atlas
Set type: genes expressed above or below the brain average in a brain structure
Resource: http://www.brain-map.org/

Up-regulated or higher (301):
Cd1d1, Rnft2, Plxdc2, Syngr1, Necab1, Dbt, Edar, Eny2, Hc, Mamstr, Serpini1, Rxrb, Grb7, Agbl4, Grm2, Arhgap26, Lhx2, Eif2ak4, Rgs3, Slc35b1, Vta1, Lhfpl1, Parp14, Nlrp6, Slc4a10,
Gng12, Nfix, Dab2ip, Ccn2, Trpv6, Macrod2, Nudcd3, Yme1l1, Usp10, Slc10a7, Ferd3l, Fbf1, Zdhhc21, Riok3, Man2b1, Gins3, Gpr161, Tmc6, Sinhcaf, Ppp4r3b, Rph3al, Dsg2, Spata24, Ilf2, Gmip,
C6ORF141, Sptlc1, Scn11a, Phgdh, Fn1, Rps6ka4, Spry1, Wfdc8, Parm1, Acbd4, Gpd2, Bmal2, Pgm2, Tbpl1, Eral1, Mrpl37, Podnl1, Wdsub1, Creb3, Hic1, Cd68, Cdh18, Megf8, Adgrg2, Il1rapl2,
Cdc25b, Ess2, Srp14, Trpc4ap, Sec16a, Fbln2, Eeig1, Men1, Zbtb33, Nr4a2, Med12, Prg2, Epha3, Slc8a1, Cars1, Htr1a, Prpf38a, Slc30a7, Larp1, Ccn3, FLJ22184, Atp10a, Mtbp, Pcf11, Chmp1a,
Ntsr1, Os9, ZNF395, Tnpo3, Mkln1, Ush1c, Maco1, Csf3r, Cmbl, Vps37a, Atg10, Fyb2, Otol1, Ccdc148, Sprr1a, Tceal5, Alg6, Ldaf1, Mdfic, Tex10, Tmem100, Ykt6, Clec1b, Rbfa, Ntf5,
Elk3, Satb1, Cntnap4, Trps1, Entpd8, Alox15, Cpe, Zfp366, Pitx2, Gmpr2, Lpcat3, Cobll1, Anapc7, Sox21, Tgfb3, Ddx25, Lpar3, Irx6, Rxfp1, Nub1, Trib2, Trpt1, Mrpl55, Colgalt1, Prlhr,
Dtx1, Ift172, Fbxl21, Arsb, Sdk2, Eif2b4, Psd3, Cbln4, Mob1a, ZNF648, Zfp64, Dbnl, Gpr61, Fancg, Ckap2, Ltn1, Cenpt, Fetub, Brd9, Ctsg, Cnnm3, Slc35h1, St3gal1, Arf4, Abtb1,
C4ORF33, Fdft1, Castor2, Tmem138, Tslp, Plch1, Tex264, Taf9, Arl11, Slc1a2, Nr3c1, C1ORF116, Hectd2, Tut1, Ptprk, Cd44, Snx5, Wnt9a, Abca6, Kif15, Tle4, Noazfp, Angpt1, Tfpt, Rbm15b,
Ddx54, Lima1, Dcn, Etv4, Cxcr4, Ptcra, Mdga2, Tmlhe, Fbxl6, Trpc5, Hand1, Hdac5, C21ORF59, Mpdu1, Bnip1, Topors, Stag1, Helb, Erap1, Pth2r, Frmd4a, Slc25a44, Zc3h14, Uncx, Zfp593,
Nkain2, Dppa2, Grp, Dsc3, Cpt1c, Gosr1, Hsd17b6, Ubiad1, Chek1, Samd7, Exosc2, Nfu1, Klf5, Siglecg, Adam17, Papola, Mcm7, Scnn1a, Rbck1, Abca3, Tmem9, Bmp3, Cdrt4, Zfp512, Ptx3,
Vkorc1l1, Senp8, Ash1l, Ube2q1, Rgs18, Thra, Yju2, Fstl3, Mucl3, Patz1, Adgra3, Hsd3b1, Usp24, Aacs, Tnnt3, Rbm26, Tk2, Ocrl, Sh3bp1, KIAA1804, Llgl2, Wdr33, Mrps31, Nrp1, Katnal2,
Arid4b, Ppp1r3b, Fndc3a, Chrd, Igsf21, Ripor2, Fgr, Rai14, Zfp560, Cytl1, Abca8b, L3mbtl3, Pbx2, Adcy6, Thsd7b, Cdh2, Fxyd5, Tnfaip8l3, C17ORF49, Fem1a, Cdh20, Slx4, Abhd14b, Cep55, Bmp4,
Pxmp2

Down-regulated or lower (300):
Abhd4, Adamtsl4, Adhfe1, Agtrap, Akap12, Aldh9a1, Alpk3, Ankfn1, Arhgap36, Arl9, Art3, Atp11c, B3gnt8, Bank1, Bend3, Bpnt2, C12ORF50, C14ORF119, C14ORF80, C15ORF26, C16ORF52, C16ORF54, C16ORF58, C20ORF196, C2ORF82,
C3ORF20, C6ORF118, C6ORF163, C9ORF69, Cacna1c, Casq2, Ccl11, Ccno, Cd14, Cd209b, Cdhr4, Cdr2, Cebpg, Chpf, Chrna3, Chrna9, Cldn12, Clec14a, Cpsf2, Crygd, Gip, Ctnnal1, Cyb5d1, Cyp1b1, Dclre1b,
Dcp1b, Dcst1, Ddc, Ddx52, Derl3, Dhrs13, Dhrs7c, Dlec1, Dnajc5b, Dnmt3b, Dtd1, Efhc2, En1, Endog, Enkur, Epo, Eras, Exoc6, Fabp4, FAM127A, Fam184a, Fam3b, Fastkd3, Fbxw10, Fcgr2b,
Fggy, Fkbp9, Frs3, Ftmt, Gabrg1, Gch1, Glp1r, Glra1, Gml, Gnb3, Golgb1, Golph3l, Gp2, Gpat3, Gpr15, Gpr183, Greb1, Grm6, Gstcd, Gtf3a, Gtpbp10, H1f3, H1f8, Hacl1, Haus1,
Hcn3, Hepacam2, Hoxc8, Ier3ip1, Il22ra1, Il4i1, Immt, Inpp5a, Iqcj, Isl1, Isl2, Itgam, Itgav, Itgax, Itm2a, Itpkb, Jak3, Jund, Kcne3, Kcnk16, Kirrel2, Klf15, Klf7, Klk6, Kpna7,
Krt36, Krtdap, Kyat1, Lamp2, Ldlr, Lgals3bp, Lingo4, Lipf, Liph, LOC100132146, LOC81691, Lonp2, Lrig1, Lrp2bp, Lrrc20, Lrrc3c, Mael, Marchf3, Marchf8, Meox2, Mesd, Mettl21a, Mmel1, Mmp15, Mrpl19,
Ms4a8a, Msi1, Mst1, Musk, Mycbpap, Myh10, Ncoa4, Nfatc1, Nhlrc2, Nlrp9b, Nog, Nop10, Nrip2, Nsun7, Or13g1, Or2ag1, Or2b11, Or4e2, Or52b4, Or52h1, Or6f1, Or6s1, OR7A17, Ostc, Padi2,
Pank2, Pappa2, Parn, Parp12, Pax2, Pcbd1, Pcolce2, Pcsk6, Pdcd2l, Pdyn, Pex13, Pglyrp2, Phex, Pik3r4, Pkn2, Pknox1, Plaat1, Plce1, Pld5, Plekhg6, Plin3, Plod1, Ppm1n, Ppp1r3f, Ppp4r1,
Ppy, Pramel13, Prlr, Prpsap2, Psmg2, Ptpn13, Ptx4, Pym1, Rab13, Rab37, Rad50, Rag2, Rasl11a, Rcc1, Rec8, Recql5, Rhoc, Ric8b, Rnf216, Rrm2b, Rspo1, S100a3, Sall4, Samhd1, Scaper,
Scg2, Scrt2, Sema7a, Sfr1, Shox2, Sigirr, SIGLEC8, Slc15a5, Slc1a7, Slc23a3, Slc25a15, Slc25a34, Slc30a10, Slc35a3, Slc5a9, Slc7a10, Snrnp48, Spag7, Spata20, Srd5a2, Srebf1, Srpk3, Stag2, Steap2, Sufu,
Sv2c, Tas1r3, TAS2R16, Tbx2, Tchp, Teddm1a, Tex11, Thnsl1, Tjp3, Tll2, Tm9sf4, Tmco1, Tmem196, Tmem212, Tmem238, Tmem47, Tmem67, Tmf1, Tmprss5, Tmx3, Tnip3, Trip6, Trmu, Trnt1, Trpm3,
Tstd2, Ttll12, Txndc8, Ufc1, UGT1A4, Ugt2a3, Upk3b, Usp39, Usp42, Uts2, Vwf, Wdfy4, Zbtb5, Zdhhc22, Zfhx3, Zfhx4, Zfp423, ZNF205, ZNF35, ZNF558, ZNF688, ZNF726, Zp3, Zpbp, Zswim5

Gene set: Entorhinal area, medial part, dorsal zone, layer 6
